Phenotype: Sebaceous hyperplasia
Species: Homo sapiens
Database: Human Phenotype Ontology gene annotations
Description: A common, benign skin condition involving hypertrophy of the sebaceous glands characterized by single or multiple lesions that manifest as yellow, soft, small papules with umbilication. The lesions are located commonly on the central face (specifically, the nose, cheeks and forehead) but may also occur elsewhere, including the chest, mouth, scrotum, foreskin, penile shaft, vulva, and areola.
Identifier: HP:0032227
Parent terms: is a Abnormal sebaceous gland morphology

Genes with this phenotype in their diseases (1):
- FLCN (folliculin): Birt-Hogg-Dube syndrome 1 (OMIM:135150, 4/51)
